Organism: Homo sapiens
Source: Harmonizome dataset GeneRIF Biological Term Annotations
Set type: biological term
Association: gene-biological term associations from literature-supported statements describing functions of genes
Measurement: association by literature curation

Genes (189):
HSP90AA1, HIP1, SCRN1, LDHA, ALDH1A1, AMPH, GLUD1, CBR3, VCAN, TPH2, PPP1R1B, SCN5A, HTR2A, GLUD2, PADI2, KCND3, SLC18A2, EIF4A2, NDUFS1, ATP6V1H, BECN1, EVPL, NCDN, CAMK2A, ZNF804A,
SIRT2, SRR, TUBA4B, MYH15, STIP1, CIAPIN1, H2BC13, SYN3, STX1A, SYT1, PARK7, DDIT4, HSPA12B, BACE1, PRDX1, GBF1, STUB1, S100B, KCNA3, PRKCB, AKT1, GFAP, PPP3CA, SLC9A9, TCP1,
APP, TUBA4A, FUS, ATXN1, MMP1, FMR1, SH3GL1, KLF11, DNM2, SEPTIN2, OPRM1, PPP3CC, SPTB, PGD, LRG1, INTS6, PDK1, AQP4, LCN2, PRPH, HSPB1, GLS, SP4, STX1B, IMMT,
NEGR1, ERBB4, DAO, RAN, CHRNB2, VEGFA, NOS1AP, PRRT2, PHGDH, PSAT1, CHRM1, MAPT, APOE, CDK5R1, PRDX4, PDYN, GSTM3, TUBB4B, CADM3, MDH1, SOD1, HPRT1, RPS6KA3, CLTCL1, SNCA,
CRP, ADNP2, AP2A2, SLC3A2, ARF5, PRDX2, IGSF8, SDHA, NOC3L, HSPA1A, ALAS1, TUBB2A, PDP1, IAPP, DECR1, CNTNAP1, RGS4, RYR2, H2BC14, GPI, HTR1A, CCN2, GOT1L1, BDNF, SMARCA2,
ADAMTS13, TUBB, TUBB1, RGS10, TANC2, CDK5, STXBP1, EZR, CAND1, AP2B1, CBR1, HSP90AA5P, TPH1, TNNI3, MAST4, PSEN1, DRD4, TDRD1, FLT1, CALCA, BEST2, DDX10, AP2A1, EEF1A1, HTT,
ADNP, PRKACA, AKR1B1, FEZ1, SIRT1, CA1, ATM, SLC6A4, GRN, TREM1, RPE65, SLC9A6, PRKCE, NAXE, SLC25A13, OPRK1, HNRNPDL, SREBF1, PRKAR1A, AP1B1, PRKN, GNAI1, NR2E3, C9orf72, ERLIN2,
DRD2, ENO2, CALB2, TRAF6, KYAT1, VCP, CSRP1, TG, TCFL5, DISC1, PRKACB, GRM2, GAD1, SIRPB1

Set: postmortem
